# SIRT7

Organism: Homo sapiens
Source: miEAA, miRTarBase mature

microRNAs (4):
hsa-miR-125a-5p, hsa-miR-335-5p, hsa-miR-34a-5p, hsa-miR-125b-5p
